Organism: Homo sapiens
Source: Enrichr library Jensen DISEASES
Set type: genes associated with a disease
Resource: http://diseases.jensenlab.org/

Genes (16):
BPGM, CT62, EGLN1, EGLN2, EPAS1, EPO, EPOR, ERVW-1, GATA1, HIF1A, IL3, LRRC63, NFE2, NPTN, OR1L3, VHL

Set: Polycythemia
